PAK3 (Homo sapiens): relations recorded in curated interaction databases

PAK3 interacts with ABCE1 (BioGRID) [PMID 25659154]; ARHGEF6 (HPRD) [PMID 9659915]; ARHGEF7 (BioGRID/HPRD) [PMID 9726964, 35271311]; CDC42 (IntAct/BioGRID) [PMID 11157984, 15824104, 20936779]; COMMD2 (BioGRID) [PMID 35271311]; EEF1AKMT2 (BioGRID) [PMID 33961781]; GIT1 (HPRD) [PMID 10896954]; GIT2 (HPRD) [PMID 10896954]; HNRNPL (BioGRID) [PMID 28611215]; ITGB8 (BioGRID) [PMID 33961781]; ITSN1 (BioGRID) [PMID 15824104]; MAPK14 (BioGRID) [PMID 18586681]; MAPT (IntAct) [PMID 35063084]; MRPL38 (BioGRID) [PMID 33961781]; MRPL52 (BioGRID) [PMID 33961781]; MRPS18C (BioGRID) [PMID 33961781]; MSRB2 (BioGRID) [PMID 33961781]; MYO6 (HPRD) [PMID 11517222]; NCK1 (HPRD) [PMID 11278553]; PAK1 (BioGRID) [PMID 35271311]; PALLD (BioGRID) [PMID 36736316]; PLK1 (IntAct) [PMID 20869364]; POF1B (BioGRID) [PMID 36736316]; PTPRN2 (BioGRID) [PMID 33961781]; PXN (HPRD) [PMID 11096073].
PAK3 interacts with RAC1 (IntAct/BioGRID) [PMID 11478794, 11862216, 25301945]; RAF1 (HPRD) [PMID 9234708]; RAMAC (BioGRID) [PMID 33961781]; RASSF8 (BioGRID) [PMID 33961781]; RHOJ (IntAct/BioGRID) [PMID 32296183]; RHOU (BioGRID) [PMID 31871319]; SNCA (BioGRID) [PMID 18541383]; SNRNP27 (IntAct/BioGRID) [PMID 28514442, 33961781]; STK4 (IntAct) [PMID 23386615]; SYN1 (HPRD) [PMID 12237306]; TAX1BP3 (BioGRID) [PMID 33961781].